# Seckel syndrome 7

Organism: Mus musculus
Source: Alliance of Genome Resources disease annotations
Evidence codes: IEA electronic annotation

A Seckel syndrome that has material basis in compound heterozygous mutation in the NIN gene on chromosome 14q22.

Associated genes (1):
- Nin (ninein): implicated via orthology, IEA based on NIN (Hsa)

Identifier: DOID:0070011
Synonyms: NIN-RELATED CONDITION; SCKL7
Parent terms: is a Seckel syndrome
